Gene set: hsa-miR-27a-3p
Species: Homo sapiens
Database: Harmonizome dataset MiRTarBase microRNA Targets
Link: http://mirtarbase.mbc.nctu.edu.tw/php/detail.php?mirtid=MIRT006521
Set type: microRNA
Association: target gene-microRNA associations from low-throughput or high-throughput microRNA targeting studies
Measurement: association by data aggregation

Genes (103):
- FAM217B (family with sequence similarity 217 member B)
- RPS24 (ribosomal protein S24)
- USP25 (ubiquitin specific peptidase 25)
- SETD1B (SET domain containing 1B, histone lysine methyltransferase)
- CEP55 (centrosomal protein 55)
- ZNF638 (zinc finger protein 638)
- MKNK2 (MAPK interacting serine/threonine kinase 2)
- RPS6KA5 (ribosomal protein S6 kinase A5)
- ALDH9A1 (aldehyde dehydrogenase 9 family member A1)
- PDS5B (PDS5 cohesin associated factor B)
- EGFR (epidermal growth factor receptor)
- LIFR (LIF receptor subunit alpha)
- SPRY2 (sprouty RTK signaling antagonist 2)
- MMS22L (MMS22 like, DNA repair protein)
- SETD7 (SET domain containing 7, histone lysine methyltransferase)
- ATP7B (ATPase copper transporting beta)
- ZNF778 (zinc finger protein 778)
- FIZ1 (FLT3 interacting zinc finger 1)
- SEC16A (SEC16 homolog A, endoplasmic reticulum export factor)
- AFF4 (ALF transcription elongation factor 4)
- MBTD1 (mbt domain containing 1)
- THOC3 (THO complex subunit 3)
- LBR (lamin B receptor)
- LITAF (lipopolysaccharide induced TNF factor)
- WDR77 (WD repeat domain 77)
- TERF2IP (TERF2 interacting protein)
- PLAG1 (PLAG1 zinc finger)
- SERBP1 (SERPINE1 mRNA binding protein 1)
- ID4 (inhibitor of DNA binding 4)
- RNF182 (ring finger protein 182)
- ZNF800 (zinc finger protein 800)
- STAU1 (staufen double-stranded RNA binding protein 1)
- RPS18 (ribosomal protein S18)
- ECT2 (epithelial cell transforming 2)
- PRR14L (proline rich 14 like)
- PJA2 (praja ring finger ubiquitin ligase 2)
- NFE2L2 (NFE2 like bZIP transcription factor 2)
- ZBTB10 (zinc finger and BTB domain containing 10)
- TP53 (tumor protein p53)
- MYO9A (myosin IXA)
- PFAS (phosphoribosylformylglycinamidine synthase)
- SPICE1 (spindle and centriole associated protein 1)
- CDC50A (cell division cycle 50 P4-ATPase accessory subunit A)
- FOXO1 (forkhead box O1)
- LYSMD3 (LysM domain containing 3)
- SP3 (Sp3 transcription factor)
- LENG1 (leukocyte receptor cluster member 1)
- TIAL1 (TIA1 cytotoxic granule associated RNA binding protein like 1)
- BRAT1 (BRCA1 associated ATM activator 1)
- EIF2S2 (eukaryotic translation initiation factor 2 subunit beta)
- RMND5A (required for meiotic nuclear division 5 homolog A)
- GPAM (glycerol-3-phosphate acyltransferase, mitochondrial)
- MKLN1 (muskelin 1)
- RPL19 (ribosomal protein L19)
- LIMA1 (LIM domain and actin binding 1)
- IMPA1 (inositol monophosphatase 1)
- TMTC3 (transmembrane O-mannosyltransferase targeting cadherins 3)
- SP1 (Sp1 transcription factor)
- VPS35 (VPS35 retromer complex component)
- ATN1 (atrophin 1)
- RPP25L (ribonuclease P/MRP subunit p25 like)
- SP4 (Sp4 transcription factor)
- INO80D (INO80 complex subunit D)
- APC (APC regulator of Wnt signaling pathway)
- FOXP4 (forkhead box P4)
- ARL6IP1 (ARL6 interacting reticulophagy regulator 1)
- GPT2 (glutamic--pyruvic transaminase 2)
- CUL1 (cullin 1)
- SUN2 (Sad1 and UNC84 domain containing 2)
- APBB2 (amyloid beta precursor protein binding family B member 2)
- DUSP5 (dual specificity phosphatase 5)
- HOXC6 (homeobox C6)
- IGF1 (insulin like growth factor 1)
- NME2 (NME/NM23 nucleoside diphosphate kinase 2)
- FBXW7 (F-box and WD repeat domain containing 7)
- WASHC2C (WASH complex subunit 2C)
- GRWD1 (glutamate rich WD repeat containing 1)
- TMEM170B (transmembrane protein 170B)
- BMI1 (BMI1 proto-oncogene, polycomb ring finger)
- KCTD14 (potassium channel tetramerization domain containing 14)
- ABHD17C (abhydrolase domain containing 17C, depalmitoylase)
- HIPK2 (homeodomain interacting protein kinase 2)
- LMNB2 (lamin B2)
- DIPK1A (divergent protein kinase domain 1A)
- MYT1 (myelin transcription factor 1)
- MMP13 (matrix metallopeptidase 13)
- ABCA1 (ATP binding cassette subfamily A member 1)
- KMT5B (lysine methyltransferase 5B)
- PAX3 (paired box 3)
- MIER3 (MIER family member 3)
- AMOTL2 (angiomotin like 2)
- GNB5 (G protein subunit beta 5)
- DNAJC27 (DnaJ heat shock protein family (Hsp40) member C27)
- DPY19L3 (dpy-19 like C-mannosyltransferase 3)
- PHB1 (prohibitin 1)
- KMT2D (lysine methyltransferase 2D)
- C6orf120 (chromosome 6 open reading frame 120)
- SPATA13 (spermatogenesis associated 13)
- THRB (thyroid hormone receptor beta)
- CYRIB (CYFIP related Rac1 interactor B)
- MYO1C (myosin IC)
- ARL4C (ARF like GTPase 4C)
- RPTOR (regulatory associated protein of MTOR complex 1)
